CYP7A1 (Homo sapiens): relations recorded in MSigDB transcription factor motif sets

CYP7A1 has its expression controlled by DDIT3; FOXA1; IRF8.